GO term: spermidine metabolic process
Species: Candida albicans SC5314
Database: Gene Ontology annotations
Description: The chemical reactions and pathways involving spermidine, N-(3-aminopropyl)-1,4-diaminobutane.
Identifier: GO:0008216
Synonyms: spermidine metabolism
Parent terms: is a polyamine metabolic process
Child terms with annotated genes: spermidine biosynthetic process (3)
Aspect: biological process
Evidence codes: IBA biological aspect of ancestor

Genes annotated directly (1):
- CAALFM_C302180CA (deoxyhypusine synthase): involved in, IBA

Further genes annotated to more specific terms (3):
- SPE2 (adenosylmethionine decarboxylase)
- SPE3 (spermidine synthase)
- CAALFM_C113330CA (spermine synthase)
